Fibrin (FG)
Therapeutic Target Database, successful target

Gene: FGA; FGB
Synonyms: Fibrinogen (31-44)
Function: A fibrous, non-globular protein involved in the clotting of blood. Formed by the action of the protease thrombin on fibrinogen which causes it to polymerize.

Drugs by highest clinical status
Approved: Beriplast-P (modulator); Baquting (modulator); Fibrinolysin (modulator); Thrombin/fibrinogen matrix patch (modulator); TachoComb (modulator)
Phase 3: Adhexil (modulator); Alfimeprase (modulator)
Phase 2: Recombinant batroxobin (modulator); KUR-212 (modulator); Plasmin (modulator); KUR-211 (modulator)
Discontinued in Phase 2: EP-2104R (modulator)
Preclinical: FX-107 (inhibitor)
